Red Pulp Macrophage, spleen
Homo sapiens, Human Reference Atlas ASCT+B tables

Located in: Splenic Cord
Organ: spleen
References: O’Malley, Dennis P., Tracy I. George, Attilio Orazi, and Susan L. Abbondanzo. 2009. Benign and Reactive Conditions of Lymph Node and Spleen. American Registry of Pathology. https://doi.org/10.55418/9781933477060.; https://doi.org/10.55418/9781933477060.; https://doi.org/10.1182/bloodadvances.2017015008; https://doi.org/10.1186/s13059-019-1906-x

Gene markers (2):
APOE+ CD5L+

Protein markers (2):
CD163+, CD68+
